Organism: Homo sapiens
Source: Enrichr library Jensen COMPARTMENTS
Set type: proteins located in a subcellular compartment
Resource: http://compartments.jensenlab.org/

Genes (21):
MYBPH MYH13 MYH14 ACTG2 MYOM1 MYH2 MYOM2 MYH9 MYH7 MYH6 MYBPC1 MYBPC3 MYH7B MYH4 MYBPC2 MYH3 MYH15 MYH8 TRIM32 MYH11 MYH10

Set: Myosin filament
